# embryonic metathoracic neuromere

Organism: Drosophila melanogaster
Source: Alliance of Genome Resources curated wild-type expression

Any embryonic neuromere (FBbt:00052717) that is part of some metathoracic segment (FBbt:00000019).

Genes expressed here (2):
- Antp (Antennapedia): (dorsal closure stage, immunohistochemistry) PMID:16453732; (embryonic stage 13, immunohistochemistry) PMID:16453732; 5 more
- Ubx (Ultrabithorax): (embryonic stage 14, immunohistochemistry) PMID:2575066

Identifier: FBbt:00001091
Parent terms: is a embryonic thoracic neuromere; is a metathoracic neuromere; part of embryonic metathoracic segment
